GO term: positive regulation of protein export from nucleus
Species: Drosophila melanogaster
Database: Gene Ontology annotations
Description: Any process that activates or increases the frequency, rate or extent of directed movement of proteins from the nucleus into the cytoplasm.
Identifier: GO:0046827
Synonyms: positive regulation of protein export from cell nucleus; positive regulation of protein export out of nucleus; positive regulation of protein transport from nucleus to cytoplasm; positive regulation of protein-nucleus export; up regulation of protein export from nucleus; up-regulation of protein export from nucleus
Parent terms: is a positive regulation of nucleocytoplasmic transport; is a regulation of protein export from nucleus; is a positive regulation of intracellular protein transport
Regulates: positively regulates protein export from nucleus
Aspect: biological process
Evidence codes: IMP mutant phenotype

Genes annotated directly (2):
- Abl (Abl tyrosine kinase): involved in, IMP PMID:19217428
- RanBPM (Ran-binding protein M): involved in, IMP (has input Stat92E) PMID:16055650
